negative regulation of cell projection organization
Macaca mulatta, Gene Ontology annotations

Any process that stops, prevents, or reduces the frequency, rate or extent of a process involved in the formation, arrangement of constituent parts, or disassembly of cell projections.

Identifier: GO:0031345
Synonyms: down regulation of cell projection organization; down-regulation of cell projection organization; downregulation of cell projection organization; negative regulation of cell projection organisation
Parent terms: is a regulation of cell projection organization; is a negative regulation of cellular component organization
Regulates: negatively regulates cell projection organization
Child terms with annotated genes: negative regulation of neuron projection development (48); negative regulation of dendrite morphogenesis (3); negative regulation of plasma membrane bounded cell projection assembly (33); negative regulation of lamellipodium organization (4); negative regulation of dendritic spine maintenance (2)
Aspect: biological process
Evidence codes: IEA electronic annotation

Genes annotated directly (1):
- SPRY2 (sprouty RTK signaling antagonist 2): involved in, IEA

Further genes annotated to more specific terms (84):
ABI3, AKT1, APOE, ARHGAP24, BAG5, BCL11A, CCP110, CDK10, CEP128, CEP97, CERS5, CIB1, CRMP1, DIP2B, DPYSL3, DPYSL5, DRAXIN, EFNA1, EFNB2, EFNB3, EPHA4, EPHA7, EVI5L, EVL, FYN,
GAK, GDI2, GFI1, GORASP1, HRG, INPP5F, ITM2C, KANK1, KATNIP, KIAA0319, KIF24, KREMEN1, LIMK2, LRP4, LUZP1, MAP2, MARCHF7, MPHOSPH9, MT3, MYLIP, NEU4, NGEF, NLGN1, ODF2L, OMA1,
PRKCD, PRNP, PTPRS, RAB10, RAP1GAP, RAPGEF2, RIT2, RTCA, RTN4, RTN4R, RTN4RL1, RTN4RL2, SEMA3A, SEMA3G, SLIT2, SNAPIN, SPOCK1, STAP1, STMN2, STMN3, TBC1D30, TBC1D7, TCHP, TESK1, THY1,
TRIM32, TSKU, ULK1, ULK2, WDR44, WNT3A, YAP1, ZNF296, ZNF365
